Organism: Homo sapiens
Source: Harmonizome dataset GeneRIF Biological Term Annotations
Set type: biological term
Association: gene-biological term associations from literature-supported statements describing functions of genes
Measurement: association by literature curation

Genes (7):
BTG2 MIR21 PDCD4 PTEN SPRY1 SPRY2 SULF1

Set: mir21mediated
